Organism: Bos taurus
Source: Gene Ontology annotations
Aspect: molecular function
Evidence codes: IBA biological aspect of ancestor; IEA electronic annotation

Genes annotated directly (1):
- LIPT2: enables, IEA; IBA

GO term: lipoyl(octanoyl) transferase activity
Catalysis of the reaction: L-lysyl-[protein] + octanoyl-[ACP] = H+ + holo-[ACP] + N6-octanoyl-L-lysyl-[protein].
Identifier: GO:0033819
Synonyms: lipoate/octanoate transferase activity; lipoyl (octanoyl)-acyl carrier protein:protein transferase activity; lipoyl (octanoyl)-acyl-carrier-protein-protein N-lipoyltransferase activity; octanoyl-acyl carrier protein-protein N-octanoyltransferase activity; octanoyl-acyl-carrier-protein-protein N-octanoyltransferase activity; octanoyl-acyl-carrier-protein:protein N-octanoyltransferase activity
Parent terms: is a acyltransferase activity, transferring groups other than amino-acyl groups; is a catalytic activity, acting on a protein
